# PD232174

Organism: Homo sapiens
Source: Probes & Drugs

Targets (4):
- ALDH1A1 (aldehyde dehydrogenase 1 family member A1): biochemical pActivity 5.05
- FTL (ferritin light chain): biochemical pActivity 4.5
- MAPT (microtubule associated protein tau): biochemical pActivity 5.05
- AMPC: biochemical pActivity 6.1
